DNA-binding transcription repressor activity, RNA polymerase II-specific
Xenopus laevis, Gene Ontology annotations

A DNA-binding transcription factor activity that represses or decreases the transcription of specific gene sets transcribed by RNA polymerase II.

Identifier: GO:0001227
Synonyms: RNA polymerase II transcription regulatory region sequence-specific DNA binding transcription factor activity involved in negative regulation of transcription; transcriptional repressor activity, RNA polymerase II transcription regulatory region sequence-specific DNA binding
Parent terms: is a DNA-binding transcription factor activity, RNA polymerase II-specific; is a DNA-binding transcription repressor activity
Aspect: molecular function
Evidence codes: IEA electronic annotation; ISS sequence or structural similarity

Genes annotated directly: enables, ISS (6):
- foxk2.L (forkhead box K2 L homeolog)
- purb.L (purine-rich element binding protein B L homeolog)
- purb.S (purine-rich element binding protein B S homeolog)
- tcf21.L (transcription factor 21 L homeolog)
- znf652.L (zinc finger protein 652 L homeolog)
- znf652.S (zinc finger protein 652 S homeolog)

Genes annotated directly: enables, IEA (9):
bcl6.L, bcl6.S, cc2d1a.L, cc2d1b.L, cc2d1b.S, prdm1.L, prdm1.S, znf281.L, znf281.S
